microRNA set: actin filament depolymerization
Species: Homo sapiens
Database: miEAA, miRPathDB GO Biological process mature

microRNAs (2):
- hsa-miR-145-5p
- hsa-miR-331-3p
